microRNA set: P02736 Coenzyme A biosynthesis
Species: Mus musculus
Database: miEAA, miRWalk Pathways mature

microRNAs (7):
mmu-miR-362-5p, mmu-miR-9-5p, mmu-miR-340-5p, mmu-miR-17-5p, mmu-miR-30e-5p, mmu-miR-301b-3p, mmu-miR-19b-3p
